Structure: ventro-rostral cluster
Species: Danio rerio
Database: Alliance of Genome Resources curated wild-type expression
Description: Early-forming neural cluster located in the rostral diencephalon.  At 19 h, axons arising from the vrc grow caudally to pioneer the tract of the postoptic commissure (TPOC).
Identifier: ZFA:0007002
Synonyms: ventral rostral cluster; ventrorostral cluster; vrc
Parent terms: is a brain nucleus; part of diencephalon
Aspect: zebrafish anatomy

Genes expressed here (29):
- gria1a (glutamate ionotropic receptor AMPA type subunit 1a): (Pharyngula:Prim-5, RNA in situ) PMID:18224707
- ache (acetylcholinesterase (Yt blood group)): (Hatching:Long-pec, RNA in situ) PMID:29371671
- nlgn4xb (neuroligin 4 X-linked b): (Pharyngula:Prim-5, RNA in situ) PMID:20063411
- gria3b (glutamate ionotropic receptor AMPA type subunit 3b): (Pharyngula:Prim-5, RNA in situ) PMID:18224707
- robo2 (roundabout, axon guidance receptor, homolog 2 (Drosophila)): (Segmentation:26+ somites, RNA in situ) PMID:18061159
- rab33ba (RAB33B, member RAS oncogene family a): (Pharyngula:Prim-25, RNA in situ) PMID:30755680; (Pharyngula:Prim-5, RNA in situ) PMID:30755680
- dnm1a (dynamin 1a): (Pharyngula:Prim-5, RNA in situ) PMID:37031448
- ckbb (creatine kinase, brain b): (Pharyngula:Prim-5, RNA in situ) PMID:11731259
- gria2b (glutamate ionotropic receptor AMPA type subunit 2b): (Pharyngula:Prim-5, RNA in situ) PMID:18224707
- gabra1 (gamma-aminobutyric acid type A receptor subunit alpha1): (Pharyngula:Prim-5, RNA in situ) PMID:29702678
- celsr3 (cadherin, EGF LAG seven-pass G-type receptor 3): (Pharyngula:Prim-15, RNA in situ) PMID:35213071; (Pharyngula:Prim-5, RNA in situ) PMID:35213071; 1 more
- nlgn3a (neuroligin 3a): (Pharyngula:Prim-5, RNA in situ) PMID:20063411
- isl1a (ISL LIM homeobox 1a): (Pharyngula:Prim-5, RNA in situ) PMID:15081375; (Pharyngula:Prim-5, RNA in situ) PMID:16784739
- robo3 (roundabout, axon guidance receptor, homolog 3 (Drosophila)): (Segmentation:26+ somites, RNA in situ) PMID:18061159
- gria2a (glutamate ionotropic receptor AMPA type subunit 2a): (Pharyngula:Prim-5, RNA in situ) PMID:18224707
- gria4b (glutamate ionotropic receptor AMPA type subunit 4b): (Pharyngula:Prim-5, RNA in situ) PMID:18224707
- plxna4 (plexin A4): (Pharyngula:Prim-15, RNA in situ) PMID:16168718
- nlgn3b (neuroligin 3b): (Pharyngula:Prim-5, RNA in situ) PMID:20063411
- gria4a (glutamate ionotropic receptor AMPA type subunit 4a): (Pharyngula:Prim-5, RNA in situ) PMID:18224707
- rab33a (RAB33A, member RAS oncogene family): (Pharyngula:Prim-25, RNA in situ) PMID:30755680; (Pharyngula:Prim-5, RNA in situ) PMID:30755680
- celsr2 (cadherin, EGF LAG seven-pass G-type receptor 2): (Pharyngula:Prim-15, RNA in situ) PMID:35213071
- nlgn2a (neuroligin 2a): (Pharyngula:Prim-5, RNA in situ) PMID:20063411
- gria1b (glutamate ionotropic receptor AMPA type subunit 1b): (Pharyngula:Prim-5, RNA in situ) PMID:18224707
- nlgn2b (neuroligin 2b): (Pharyngula:Prim-5, RNA in situ) PMID:20063411
- dcc (DCC netrin 1 receptor): (Pharyngula:Prim-5, RNA in situ) PMID:11677060
- dpysl2b (dihydropyrimidinase like 2b): (Segmentation:20-25 somites, RNA in situ) PMID:16168718; (Segmentation:26+ somites, RNA in situ) PMID:16168718; 2 more
- nlgn4xa (neuroligin 4 X-linked a): (Pharyngula:Prim-5, RNA in situ) PMID:20063411
- gria3a (glutamate ionotropic receptor AMPA type subunit 3a): (Pharyngula:Prim-5, RNA in situ) PMID:18224707
- robo1 (roundabout, axon guidance receptor, homolog 1 (Drosophila)): (Segmentation:26+ somites, RNA in situ) PMID:18061159
